GO term: epithelial tube branching involved in lung morphogenesis
Species: Bos taurus
Database: Gene Ontology annotations
Description: The process in which a highly ordered sequence of patterning events generates the branched epithelial tubes of the lung, consisting of reiterated combinations of bud outgrowth, elongation, and dichotomous subdivision of terminal units.
Identifier: GO:0060441
Synonyms: lung branching morphogenesis
Parent terms: is a branching morphogenesis of an epithelial tube; part of lung morphogenesis
Child terms with annotated genes: dichotomous subdivision of terminal units involved in lung branching (1)
Aspect: biological process
Evidence codes: IEA electronic annotation

Genes annotated directly (2):
- TBX2 (T-box transcription factor 2): involved in, IEA
- BMP4 (bone morphogenetic protein 4): involved in, IEA

Further genes annotated to more specific terms (1):
CTSH
